GO term: response to corticosteroid
Species: Homo sapiens
Database: Gene Ontology annotations
Description: Any process that results in a change in state or activity of a cell or an organism (in terms of movement, secretion, enzyme production, gene expression, etc.) as a result of a corticosteroid hormone stimulus. A corticosteroid is a steroid hormone that is produced in the adrenal cortex. Corticosteroids are involved in a wide range of physiologic systems such as stress response, immune response and regulation of inflammation, carbohydrate metabolism, protein catabolism, blood electrolyte levels, and behavior. They include glucocorticoids and mineralocorticoids.
Identifier: GO:0031960
Synonyms: response to corticosteroid stimulus
Parent terms: is a response to steroid hormone
Child terms with annotated genes: response to glucocorticoid (120); response to mineralocorticoid (34); cellular response to corticosteroid stimulus (59)
Aspect: biological process
Evidence codes: IEP expression pattern

Genes annotated directly (1):
- SOX30 (SRY-box transcription factor 30): involved in, IEP PMID:18436822

Further genes annotated to more specific terms (140):
AANAT ABCA3 ADAM9 AGL AIFM1 AKR1C3 ALAD ALPL ANXA1 AQP1 AREG ASS1 ATP5F1A AVPR1A AXIN2 BCHE BCL2L11 BGLAP BMP6 CAD CALCR CALM3 CARD9 CARTPT CASP3
CASP9 CCND1 CDO1 CFLAR CLDN1 CPN1 CPS1 CSN1S1 CYBA CYBB DUSP1 EDN1 EPO ERRFI1 FAM107A FECH FLT3 FOS FOSB FOXO3 GBA1 GHR GHRHR GHSR GLB1
GOT1 GPER1 GRM5 GSK3A GSK3B GSTP1 HCN2 HMGCS2 HNRNPU HSD11B2 IGFBP2 IGFBP7 IL10 IL1RN IL22 IL6 INHBA ISL1 KLF9 KRAS LCAT MAP2K1 MDK MSTN MT-ND3
NEFL NEUROD1 NR3C1 OXT PARP1 PCK1 PCK2 PCNA PDCD7 PDX1 PIK3CA POR PRKCA PRKN PTGDS PTPRC PTPRU REST RPL27 S100B SCGB1A1 SCNN1A SCNN1B SCNN1D SCNN1G
SERPINF1 SH3RF1 SLC12A3 SLIT2 SLIT3 SRD5A1 SSTR2 SSTR4 SSTR5 STC1 STK39 TAT TBX2 TBX21 TDO2 TFAP4 TGFB1 TNF TRIM63 UBE2L3 UCN UCN3 UCP2 UCP3 UGT1A1
UGT1A10 UGT1A3 UGT1A4 UGT1A5 UGT1A6 UGT1A7 UGT1A8 UGT1A9 USP8 WNK4 WNT7B ZFP36 ZFP36L1 ZFP36L2 ZNF764
